Organism: Homo sapiens
Source: Harmonizome dataset CCLE Cell Line Gene CNV Profiles
Set type: cell line
Association: gene-cell line associations by copy number variation of gene across cell lines
Measurement: copy number variation by microarray

High copy number (441):
FAM74A1, SPATA31A1, ARIH2OS, SLC25A20, ARIH2, PTPN11, SLC25A18, PRKAR2A, TOMM5, ZBTB5, POLR1E, ZCCHC7, SPATA31A6, FAM95C, ALDH1B1, IGFBPL1, FAM201A, ANKRD18A, GRHPR, SLC25A51, EXOSC3, DCAF10, SHB, TRMT10B, FRMPD1,
FBXO10, NEURL1B, CNTNAP3, NAA25, TRAFD1, ZNF705G, ADRA1A, BNIP3L, PNMA2, PPP2R2A, DPYSL2, KCTD9, DOCK5, CDCA2, GNRH1, EBF2, FBXO16, ESCO2, FZD3, PBK, MIR4288, HECTD4, INTS9, EXTL3, HMBOX1,
CNTNAP3B, MIR4287, TEX15, NUGGC, SCARA5, PNOC, PURG, NKX3-1, ZNF395, ELP3, CHRNA2, NKX2-6, ENTPD4, SCARA3, R3HCC1, TNFRSF10A-DT, NEFL, NEFM, DUSP4, STC1, MIR3148, SARAF, STMN4, TRIM35, CCDC25,
DCTN6, MIR3622B, MIR3622A, PDLIM2, EGR3, BIN3-IT1, C8orf58, SORBS3, BIN3, CCAR2, SMIM18, GTF2E2, TNFRSF10A, PPP2CB, TNFRSF10B, UBXN8, MBOAT4, GSR, LEPROTL1, PTK2B, RHOBTB2, PEBP4, SFTPC, REEP4, LGI3,
BMP1, LOC100507156, LOXL2, CHMP7, ADAM7, ADAMDEC1, KIF13B, LINC02209, TNFRSF10D, CLU, LOC286059, LOC254896, TNFRSF10C, WRN, POLR3D, PHYHIP, MIR320A, PIWIL2, RBPMS-AS1, HR, NUDT18, SLC39A14, DOK2, GFRA2, LOC286114,
XPO7, LOC100287015, FHIP2B, SETMAR, EXD3, RBPMS, NPM2, FGF17, CADPS, INTS10, LPL, ATP6V1B2, LZTS1, MIR596, DEFA10P, ANGPT2, LZTS1-AS1, DEFA4, DEFA6, DMTN, DEFB134, KBTBD11, NEIL2, CTSB, CLN8,
DEFB135, FDFT1, DEFB136, LINC00589, SUMF1, NAT2, NAT1, LOC100128993, MCPH1, XKR5, MIR4659A, MIR4659B, PPP3CC, DEFB1, GS1-24F4.2, MIR4790, OR4F21, ARL8B, EDEM1, DEFA5, SLC18A1, TDRP, AGPAT5, EGOT, ZCCHC12,
DOCK11, ASAH1, SLC6A6, SH2D4A, CCDC174, BHLHE40-AS1, BHLHE40, XPC, LSM3, CHCHD4, TMEM43, NRG1-IT3, FBXO25, EPHX2, AQP7P3, MIR124-1HG, MIR124-1, CSGALNACT1, MIR597, ZNF596, MIR598, TUSC3, HRH1, SLC35G5, DLGAP2,
WDR44, MIR1277, LONRF3, BLK, IL13RA1, GRIP2, LRRN1, MIR1322, LOC157273, PCM1, MIR1298, MIR1911, MIR4660, MTMR9, ERI1, PRAG1, PPP1R3B, CLDN23, KIF1B, TDH, TNKS, MSR1, SEPTIN6, NKRF, FGD5P1,
NXT2, SNORD96B, MIR3978, MYT1, PINX1, PRSS55, VGLL4, TRNT1, MIR764, SNORA35, MIR1264, MIR1912, CRBN, IL5RA, LINC00208, GUCY2F, MFHAS1, FGL1, FAM86B1, WNT7A, LOC642929, C8orf74, MIR383, PSD3, FAM167A-AS1,
FAM167A, HDAC11, TPRXL, NUP210, RP1L1, PGRMC1, SLC25A5, SLC25A5-AS1, MIR766, STEEP1, UBE2A, ADAM28, PSMD10, KCNE5, TMEM164, TRPC5, TRPC5OS, DCX, CAPN6, SLC7A2, TAMM41, MKRN2, LOC286083, MKRN2OS, TSEN2,
TIMP4, SYN2, PPARG, MIR448, DUSP26, SOX7, FGF20, LINC00965, RNF122, LINC00606, FBLN2, TMEM40, CRIPTO3, ATG7, ERICH1, VPS37A, MIR885, SEC13, GHRLOS, GHRL, LINC00852, KIAA1210, RNF113A, UPF3B, NDUFA1,
KLHL13, SNORA69, SOWAHD, RPL39, CNTN4-AS2, VSIG1, ATG4A, COL4A6, ACSL4, MTMR7, ALG13, AMOT, MIR4329, CHRDL1, SLC6A14, CT83, MTUS1, LOC340357, MIR3926-1, MIR3926-2, LONRF1, PDGFRL, SLC6A1-AS1, SLC6A11, LINC00620,
ARHGEF10, CUL4B, SNORA7A, RPL32, CAND2, RTL9, IQSEC1, DLC1, FAM90A2P, BRK1, LINC00312, GLIDR, MYOM2, CNOT7, ZDHHC2, ATP1B4, TMEM255A, NKAPP1, ZBTB33, RHOXF1, FAM86B3P, SERTM2, RAD18, AGTR2, MSRA,
SSUH2, CAV3, OXTR, POFUT3, MAK16, TTI2, IRS4, LHFPL4, SLC6A1, MCTS1, C1GALT1C1, CT47A3, CT47A2, CT47B1, CT47A1, CT47A9, CT47A8, GLUD2, CT47A4, CT47A7, CT47A11, CT47A6, CT47A5, CT47A10, CT47A12,
TATDN2, RPL23AP53, AMMECR1, C8orf48, CNTN4, FANCD2OS, LOC401052, CIDECP1, FANCD2, SLC25A43, TEX13B, EMC3, LHFPL1, LAMP2, ATP2B2, IRAK2, SRGAP3, PLS3, NKAP, PRRT3, CRELD1, PRRT3-AS1, THUMPD3-AS1, THUMPD3, SETD5,
VHL, PAK3, BRPF1, OGG1, CAMK1, TADA3, ARPC4, MAP4K4, MTMR14, GRM7, CIDEC, JAGN1, IL17RE, IL17RC, CPNE9, TTLL3, ARPC4-TTLL3, RPUSD3, TSC22D3, HTR2C, AKAP14, RTL4, LMCD1-AS1, DEFB130A, LOC100133267,
COL4A5, CDKN2A-AS1, FAM66B, LMCD1, RBMXL3, LUZP4, FGF7P6, DMRTA1, CDKN2B, PRPS1, LINC01239, LOC649352, CDKN2A, PWWP3B, MTAP, FGF7P3

Low copy number (526):
MYL10, SALL3, PDZRN4, DHRS4L2, COL6A5, ATP9B, MZT2B, QTMAN, AGL, KLHL24, PTRH2, CLTC, IL1RAP, CRSP8P, NAMPT, EIF2AK4, DGKB, LINC01098, PLCL1, CIBAR1-DT, CD59, RTN4, TPTE2P3, SCFD2, LRRC37A,
SPCS3, ASB5, SPATA4, TUBA3E, CHRM2, VMP1, MID2, ARL17B, WDR17, RB1-DT, TSPAN9, VEGFC, AGA, TIMM23, RPRD1A, ADSS2, DESI2, ANKRD40, SPMIP3, MID1, LUC7L3, GPM6A, LOC100272216, RB1, GTF2H2C_2,
GTF2H2C, DLX3, TMEM92, SAMD14, PDK2, DLX4, H1-9P, PPP1R9B, SGCA, COL1A1, MRPL27, CHAD, RSAD1, ACSF2, EME1, LRRC59, EPN3, CACNA1G-AS1, MYCBPAP, SPATA20, CLYBL, SLC35B1, FAM117A, FLJ45513, TAC4,
KAT7, GUSBP3, FANCL, TOB1-AS1, TOB1, WFIKKN2, CATSPERE, ACTR3BP2, AGAP4, WASHC2C, HOXB7, XYLT2, ABCC3, SLC2A13, FAM133DP, VAV2, LOC284080, HOXB6, HOXB-AS3, HOXB8, NEIL3, BAGE, VRK2, HOXB1, HOXB3,
MIR10A, HOXB4, HOXB5, HOXB2, ITGA3, NXPH3, PHB1, UTP18, CACNA1G, FAM95A, REG1CP, REG3A, MIR3185, PRAC1, HOXB13, PRAC2, HOXB9, MIR196A1, NME2, NME1, NME1-NME2, SPAG9, MIR1203, NFE2L1, SNX11,
CBX1, GGT8P, ZNF438, NGFR, ANKRD20A8P, FLJ40194, PHOSPHO1, LOC654342, TEKT4, LOC442028, SPOP, CALCOCO2, GIP, ATP5MC1, SNF8, UBE2Z, CDK5RAP3, COPZ2, MIR152, MAL, BCRP2, MBTD1, KCNIP3, PROM2, TTLL6,
IGF2BP1, PNPO, PRR15L, SP2, ERBB2, GNGT2, ABI3, TBKBP1, KPNB1, TBX21, LINC01122, LOC1720, REG1B, ZNF2, ZNF514, MRPS5, MRPL45P2, RAB11FIP5, SP6, LRRC46, SCRN2, MRPL10, NPEPPS, TMSB10, TRIM43B,
CCT4, FAM161A, MIR5192, TRIM43, REG3G, MIR4264, GATA4, FAHD2A, TMEM17, SFXN5, SPR, EMX1, CCT7, SMYD5, NOTO, PRADC1, B4GALNT2, STAMBP, DUSP11, TPRKB, ACTG2, FBXO41, C2orf78, NAT8B, WNK1,
CIAO1, SNRNP200, TMEM127, DUSP2, STARD7, ASTL, STARD7-AS1, ITPRIPL1, ADRA2B, GPAT2, FAHD2CP, CD8A, FUNDC2P2, PAIP2B, MPHOSPH10, NEURL3, ARID5A, SNORA70B, SNRNP27, AHSA2P, B3GNT2, SNRPG, NFU1, LOC100133920, FABP1,
SMYD1, MIR4780, FIGLA, CLEC4F, GOLGA8A, CYP26B1, ZNF638, MYL4, TEX261, OR7E91P, VAX2, ANKRD53, WNT3, TGFA, EGR4, NAT8, OSBPL7, ALMS1, CD207, NCAPH, TRABD2A, TIMCC, PCBP1-AS1, PCBP1, LINC01816,
LOC90784, C2orf42, SUCLG1, LSG1, FAM43A, ANAPC1P1, GKN2, BMP10, MIR3127, CNNM4, ANKRD39, CNNM3, ANKRD23, LMAN2L, FER1L5, KANSL3, RAB1A, SLC1A4, XPO1, MXD1, ASPRV1, MIR3126, ZNF652, PCYOX1, TIA1,
LOC100132215, OTX1, KRCC1, THNSL2, ADRA2A, RPL13AP6, MIR4680, PDCD4-AS1, BBIP1, GMCL1, SMNDC1, NAGK, WNT9B, FOXI3, CHMP3, KDM3A, LGALSL, MIR4434, LOC339807, GOLGA8DP, ATP6V1B1, MIR3682, EFCAB13, DEMA1, LOC339803,
SANBR, PEX13, COX11, GGCX, MAT2A, LOC100630918, ITGB3, LRRTM1, MIR5089, RPRML, GPAM, SEMA4C, FAM178B, LOC400958, CEP68, ANTXR1, GFPT1, GOSR2, ADD3-AS1, MDH1, DBIL5P2, FBXO48, PCTP, LOC644838, ETAA1,
C1D, TMEM100, SNORA36C, MMD, HLF, EIF2AK3, SPMIP9, SMC3, SERTAD2, RPIA, DUSP5, RNF103, GPR75, DHX40, MEIS1-AS3, REL, PAPOLG, REL-DT, PUS10, ADD3, KCMF1, XPNPEP1, MIR4779, TGOLN2, LOC284950,
POLR1A, SH2D6, VAMP5, CAPG, VAMP8, GNLY, USP39, SFTPB, TMEM150A, C2orf68, RNF181, ATOH8, CD8B, DNAH6, LOC100507391, PELI1, MRPL35, USP34, KIF2B, LINC02089, PDCD4, ZDHHC6, PLEK, APLF, CDC27,
SHOC2, ICAM2, PRR29, PNO1, CNRIP1, ANXA4, AAK1, DYSF, AFTPH, PCGF1, LBX2, TLX2, LBX2-AS1, LOXL3, DOK1, MOGS, TTC31, MRPL53, HTRA2, AUP1, MTHFD2, CCDC142, DQX1, WBP1, ERLEC1,
ASB3, INO80B-WBP1, INO80B, PTCD3, SNORD94, MIR4778, BCL11A, SNORA50C, SNORD104, TOM1L1, MIR4432, ACTR2, KCNH6, ACE, ELMOD3, ST3GAL5, UGP2, PSMC5, TCAM1P, FTSJ3, SMARCD2, GH1, BOLA3-DT, MOB1A, DGUOK,
TET3, GKN1, RPL23AP32, COMMD1, MTVR2, MIR3614, EXOC6B, MIR5000, CYB561, SNAR-H, ANKRD36BP2, DNAAF10, PPP3R1, EHBP1, DCTN1-AS1, DCTN1, RTKN, C2orf81, WDR54, SLC4A5, HK2, CHAC2, GPR75-ASB3, SEMA4F, M1AP,
IMMT, PSME4, MIR4729, ALMS1P1, SNORD92, SNORD53, IL33R, MIR4772, IL18RAP, IL18R1, DCAF7, MILR1, POLG2, MIR5047, MIR3064, DDX5, PLEKHM1P1, ARHGAP27P1, TACO1, LIMD2, STRADA, LOC729683, MAP3K3, RETSAT, ACSL5,
CSHL1, SCN4A, BOLA3, CD79B, MIR4295, MARCHF10, COIL, GDPD1, DGKE, MRC2, TRIM25, ARHGAP25, TECTB, SLC67A2, TMEM182, SLC9A2, NOG, GCFC2, DYM, STXBP4, GGT3P, WDR43, CACNG5, PSMD12, METTL2A,
MEIS1, MIR4436A, SCPEP1, RNF126P1, MCEE, APOH, PRKAR1A, CEP95, CCDC47, CACNG1, TMEM44-AS1, LINC00309, AKAP1, SMG8, C17orf67, LRRC37A3, MIR891A, PECAM1, CLIP4, PCARE, SNORA38B, NOL11, GNA13, AMZ2P1, ERN1,
C17orf58

Gene set: BT549
